# cytoplasmic side of Golgi membrane

Organism: Sus scrofa
Source: Gene Ontology annotations
Aspect: cellular component
Evidence codes: IEA electronic annotation

The leaflet of the Golgi membrane that faces the cytoplasm, including any protein embedded in, attached to, or peripherally associated with it.

Genes annotated directly (2):
- CFP (complement factor properdin): located in, IEA
- HID1 (HID1 domain containing): located in, IEA

Identifier: GO:0098548
Parent terms: is a cytoplasmic side of membrane; part of Golgi membrane
